Organism: Drosophila melanogaster
Source: Gene Ontology annotations
Aspect: biological process
Evidence codes: IDA direct assay; TAS traceable author statement

Genes annotated directly (2):
- Mulk: involved in, IDA PMID:22069480
- rdgA (retinal degeneration A): involved in, TAS PMID:11707492

GO term: lipid phosphorylation
The process of introducing one or more phosphate groups into a lipid, any member of a group of substances soluble in lipid solvents but only sparingly soluble in aqueous solvents.
Identifier: GO:0046834
Parent terms: is a phosphorylation; is a lipid modification
